# GO0004970 ionotropic glutamate receptor activity

Organism: Mus musculus
Source: miEAA, miRWalk GO mature

microRNAs (20):
- mmu-let-7b-5p
- mmu-miR-136-5p
- mmu-miR-149-5p
- mmu-miR-15a-5p
- mmu-miR-181a-5p
- mmu-miR-19b-3p
- mmu-miR-223-3p
- mmu-miR-24-3p
- mmu-miR-26a-5p
- mmu-miR-301b-3p
- mmu-miR-30e-5p
- mmu-miR-324-3p
- mmu-miR-340-5p
- mmu-miR-34b-5p
- mmu-miR-425-5p
- mmu-miR-451a
- mmu-miR-541-5p
- mmu-miR-758-3p
- mmu-miR-7b-5p
- mmu-miR-9-5p
